Organism: Rattus norvegicus
Source: Gene Ontology annotations
Aspect: molecular function
Evidence codes: IBA biological aspect of ancestor; IEA electronic annotation; IPI physical interaction; ISO sequence orthology

Genes annotated directly (9):
- Stat3 (signal transducer and activator of transcription 3): enables, IPI with Ccr5 PMID:14674010
- Ccl4 (C-C motif chemokine ligand 4): enables, ISO
- Ccl5 (C-C motif chemokine ligand 5): enables, ISO
- Nes (nestin): enables, IPI with Ccr5 PMID:19559698; IBA
- Cnih4 (cornichon family member 4): enables, IEA; ISO
- Ccl3 (C-C motif chemokine ligand 3): enables, ISO
- Jak1 (Janus kinase 1): enables, IPI with Ccr5 PMID:14674010
- Stat1 (signal transducer and activator of transcription 1): enables, IPI with Ccr5 PMID:14674010
- Stat4 (signal transducer and activator of transcription 4): enables, IPI with Ccr5 PMID:14674010

GO term: CCR5 chemokine receptor binding
Binding to a CCR5 chemokine receptor.
Identifier: GO:0031730
Parent terms: is a CCR chemokine receptor binding
